# CSRNP1 (cysteine and serine rich nuclear protein 1)

Organism: Homo sapiens
Source: ChEA3 tissue library, lung
Content: genes co-expressed with the factor in samples of this tissue

Co-expressed genes (300):
PPP1R15A, ZFP36, NFKBIZ, PELI1, BTG2, KDM6B, BCL6, JUNB, PPP1R15B, TRIB1, ZC3H12A, SOCS3, ETS2, PER1, DUSP1, JUND, HBEGF, MAP3K8, KLF6, RNF19B, NR4A3, BCL3, FOSL2, NFKBID, NR4A1,
CD83, FOS, FOSB, SERTAD1, MXD1, TMEM88, ATF3, KLF4, SLC25A25, PLK3, NFIL3, WAS, C5AR1, SUSD6, ICAM1, NR4A2, MCL1, NDEL1, TP53INP2, HCAR2, ICAM4, BCL2A1, CSF2RB, MYLIP, AQP9,
PNRC1, EGR3, GTPBP1, RP11-779O18.2, IL6R, IRF1, RALGDS, CSF3R, NFAM1, JUN, RGS2, PIGA, BHLHE40, SRGN, PTPRE, IL4R, DUSP8, JOSD1, PREX1, ITPRIP, SAMSN1, SEMA4A, MAP3K3, MAFB, CXCL8,
ARID5A, OTUD1, PTGS2, IER5, NFKBIA, NFKB2, LIMK2, OSM, TMCC3, FMNL1, EGR1, TREM1, C9orf72, IVNS1ABP, TAMALIN, FPR1, LILRB3, PFKFB3, MYO1F, NCF4, ELL, RARA, NFKB1, LCP2, HECA,
CFP, ADGRE3, SAT1, ARL5B, EGR2, PDE4B, CYB5D1, CYTH1, GADD45B, ITPKC, PIM3, TNFAIP3, RGCC, NCF2, HCAR3, KLF2, CEBPD, ACSL1, NAMPT, GCH1, ITGAX, LONRF1, STAT5A, LIPN, NFKBIE,
SLC2A3, PHF1, SGK1, RASSF2, THBD, GLT1D1, EHD1, MMP25, NFATC1, NOD2, FAM53C, LILRB2, MNDA, VSIR, C17orf107, NXF1, ZNF331, TOM1, RP1-229K20.5, PLEKHO2, PNPLA8, PHACTR1, CXCL2, SLC19A2, RP11-925D8.3,
TLR4, IL1RN, PDE4A, CRY2, SPI1, ASTL, KLF10, ADGRE5, GMIP, SMAD7, MTCYBP23, CD300LB, CLEC4D, SELL, IQCN, DPEP2, HK3, MTND5P32, PLXNC1, CLEC7A, KLHL15, ITGAM, PIK3R5, VNN2, ARRB2,
GABARAPL1, FPR2, IQSEC1, NEDD9, TULP2, TNFRSF1B, RHOB, STK40, GARIN4, C11orf96, CTSS, STX11, NCOA7, THEMIS2, RNF144B, STAT3, HBP1, RNF149, FCGR3B, RBKS, FGR, CLEC4E, TXNDC11, NCF1B, TOB2,
CCDC69, SMAP2, RELT, CSGALNACT2, STAT5B, CXCR1, ADGRG3, RASSF5, RUBCNL, TAGAP, DDX3Y, LAPTM5, PHOSPHO1, RP11-12A2.1, SLC43A2, TSPYL2, GEM, RAPGEF1, ARC, RASGRP4, SCARF1, MYBPC3, FEM1C, OR52K3P, LYN,
NAMPTP1, CXCR2, RELB, GPR84, CCDC88B, PROK2, TASL, SIRT1, ZDHHC18, TICAM1, FCAR, TREML4, NONOP2, TLE3, PLEK, LRG1, TLR2, TRAF1, UBL3, ADAM8, MYADM, RP11-456P18.2, ZBTB21, PTK2B, SIGLEC5,
TYMP, HLA-B, CBX7, CCL3L3, KLF9, HLA-E, THAP2, GK, CEACAM4, ZMYND15, FES, EZR, SERPINB9, GAB2, HCK, ARRDC2, CYRIA, TFEB, GLUL, WTAP, TLR1, SLC66A2, DENND5A, IRF7, SGMS2,
ERN1, RPS6KA1, TRIM39, CD300LF, CLEC4A, BIRC3, TNFRSF10C, IFNGR1, CREM, C5orf58, CCRL2, GBP2, FAM107A, ZFAND5, HLA-C, CHSY1, CRY1, DYSF, AC008984.7, TREML5P, BMP2, NCF1C, RBMS1P1, PPTC7, FCGR1BP
